epithelial tube branching involved in lung morphogenesis
Homo sapiens, Gene Ontology annotations

The process in which a highly ordered sequence of patterning events generates the branched epithelial tubes of the lung, consisting of reiterated combinations of bud outgrowth, elongation, and dichotomous subdivision of terminal units.

Identifier: GO:0060441
Synonyms: lung branching morphogenesis
Parent terms: is a branching morphogenesis of an epithelial tube; part of lung morphogenesis
Child terms with annotated genes: bud outgrowth involved in lung branching (1); dichotomous subdivision of terminal units involved in lung branching (2); bud elongation involved in lung branching (1); lateral sprouting involved in lung morphogenesis (1); bud dilation involved in lung branching (1)
Aspect: biological process
Evidence codes: IDA direct assay; IEA electronic annotation; IEP expression pattern

Genes annotated directly (4):
- BMP4 (bone morphogenetic protein 4): acts upstream of or within, IDA PMID:8674409 | involved in, IEA
- CTSZ (cathepsin Z): involved in, IEA
- NKX2-1 (NK2 homeobox 1): involved in, IEP PMID:8675988
- TBX2 (T-box transcription factor 2): involved in, IEA

Further genes annotated to more specific terms (4):
CELSR1, CTSH, FGF10, FGFR2
